CDP phosphatase activity
Candida parapsilosis CDC317, Gene Ontology annotations

Catalysis of the reaction: CDP + H2O = CMP + phosphate.

Identifier: GO:0036384
Synonyms: CDPase activity; cytidine diphosphatase activity; cytidine-diphosphatase activity
Parent terms: is a nucleoside diphosphate phosphatase activity
Aspect: molecular function
Evidence codes: IEA electronic annotation

Genes annotated directly (1):
- CPAR2_401910 (apyrase): enables, IEA
